Jansen's metaphyseal chondrodysplasia
Mus musculus, Alliance of Genome Resources disease annotations

A metaphyseal dysplasia that has material basis in mutation in PTH receptor which results in short-limbed dwarfism.

Identifier: DOID:0080020
Synonyms: Jansen disease; Jansen metaphyseal chondrodysplasia; Jansen metaphyseal dysostosis; Jansen type metaphyseal chondrodysplasia; metaphyseal chondrodysplasia Murk Jansen type
Parent terms: is a autosomal dominant disease; is a metaphyseal dysplasia
Evidence codes: IEA electronic annotation

Associated genes (1):
- Pth1r (parathyroid hormone 1 receptor): implicated via orthology, IEA based on PTH1R (Hsa)
